# potassium channel complex

Organism: Mus musculus
Source: miEAA, miRPathDB GO Cellular component mature

microRNAs (6):
- mmu-miR-488-3p
- mmu-miR-33-5p
- mmu-miR-669b-5p
- mmu-miR-323-3p
- mmu-miR-1954
- mmu-miR-669g
